Transcription factor: NEUROD2 (neuronal differentiation 2)
Species: Homo sapiens
Database: ChEA3 tissue library, innate immunity
Content: genes co-expressed with the factor in samples of this tissue

Co-expressed genes (300):
FTLP8, RP3-476K8.4, RRN3P3, FABP5P12, NRBF2P3, RP11-124D2.1, RP4-533D7.3, FTLP5, CARMIL1, FTLP4, NDUFB6, NPM1P40, RPS12P24, LRRC69, RPS29P6, TPT1P7, AC007389.2, ZNF302, RP11-601I15.1, SLC51B, APOOL, RPL17P2, BTN3A2, ATP5MKP1, ST20,
FGF23, RP11-438P9.1, TIMCCP1, C1DP1, RP11-435P24.2, RP11-507E23.1, AC009362.2, RP11-34P1.2, MAST4, RP11-118F2.2, KCNJ3, OR6W1P, FABP5P6, RP11-402P6.3, RP11-402P6.4, RPL21P2, HYCC2, C1DP4, RP11-44I10.5, COA6, COX7B, SLITRK5, CTD-2349P21.1, THRB, RPL17P41,
RP5-1052M9.1, RP11-57C19.2, NPM1P42, HINT1P2, HEPACAM, CNNM2, RP11-360D2.2, TNFSF13B, RP4-633I8.3, MRPS18CP4, RP11-38O23.4, ZNG1E, LCMT2, RPSAP48, PRRG3, BRDTP1, GDPGP1, ACOT13, RPL21P23, CTC-559E9.2, RP11-129H15.1, ATAD3C, RPS24P6, MMP7, NCALD,
CTD-2014B16.2, RPS6KA6, RP4-631H13.5, H3P12, GMFB, LSM8, RPL34P31, BPNT1, RPS23P8, FTMT, CEP70, GON7, RP11-325O24.5, AC016727.3, RP11-126M14.1, HINT1, MEIKIN, B3GAT2, RP11-216N21.2, FTLP17, RP11-262D11.2, LY96, FABP5P3, RPS23P9, CMC1,
GTF2H5, KCNJ2, RPL3P13, COX5B, NEUROD1, RP11-383G10.3, PARD6B, CACNA1A, AC009245.3, PCDHGA10, CTD-2062F14.2, PAQR7, TPT1P4, ELOC, BOLA3, RPL36AP53, LIPH, AC092933.3, MOSPD1, PTPMT1, MTLN, ANKRD36BP1, APOBEC3D, COX7C, FAIM,
MIX23, ELOBP1, CRIPT, CISD1, RP11-92K2.2, KCNJ15, TXNP4, SHOX, RPS12P18, SLC16A8, ATP5MC3, CTD-3141N22.1, CTC-479C5.11, AP000361.2, TIMM8B, TSLIG1, RPS3AP26, CD52, FTH1P10, KGD4, PLEKHA3, RP11-181C21.4, SLIRP, PLD5, TMEM126A,
RP11-25I15.1, GLRX2, ZNF121, ENTHD1, RP5-928E24.4, CHMP4C, FABP5, RP11-1035H13.3, TZMP1, TPT1P3, CTD-2108O9.4, MTHFS, TMBIM4, CISD2, UQCR11, RPL21P42, SMIM26, FRG1HP, COX7A2, MPC2, FDX1, CIR1P2, ZCRB1, MARVELD2, RP11-360O19.5,
CTD-3193K9.1, LACTB2, CIAO2A, RP4-569D19.5, AC017079.4, C1D, RP11-226L15.1, MRPS18C, COX17, AC072052.7, PLEKHH2, CSTB, RPL22L1, CNIH4, RP4-545C24.5, RGS20, RP5-994D16.11, FABP5P10, YAF2, RP11-20O24.4, PABPC1P10, LRRC28, SULT1B1, DMAC2L, GBP1P1,
MIA2, TOB1, TMEM14B, USP8, RP11-849F2.10, ELOCP2, RP11-463H24.1, NKAP, NDUFB4, RP11-7F17.1, COX6C, RP11-589C21.1, RP11-158D2.1, ZNF688, ALG14, TFPI, PDZD7, SYT14, ZC3H8, NDUFV3, CFAP68, LYPD4, SDHAF4, COMP, AC069257.6,
POLR2K, FLVCR1, SLITRK4, LMOD3, CYP3A5, BMPR1B, RPL17, TPH1, RPL21P38, RP11-244J10.1, RPL23AP69, MRPS23, SLC13A5, RP11-72H11.1, RPL12P13, MRPL1, TPT1P1, LGALS3, BTBD9, RP11-399N22.3, SCYL3, RP1-76C18.1, SLC3A1, ADAMTSL3, TMTC3,
VSIG10, EFNA5, BP-2189O9.2, SLC4A1, ZNG1C, AGGF1P4, FABP5P15, WDR43, CLDN11, GRAMD4P3, SPINK9, PCDHB1, MRPL33, Z97634.3, NAALADL2, SLC60A2P1, LAMTOR5, REXO1L1P, RP11-24B13.2, RBM22P2, RNF168, RP11-290D2.5, AC006509.7, CIRSR, SLC6A11,
ACYP2, MPLKIP, EXPH5, NANOS1, CACNA1D, CEP41, ATP5MJ, RP11-337C18.4, STMP1, UQCRQ, ZNF280B, SLC30A7, ARHGEF26, RP11-452N17.1, SLC35A3, ZNF26, ARID5B, SPATA17, FGF12, C1orf53, ERBB3, SHISA2, AC004386.4, BICC1, PLAG1
